Cell type: Cancer cell (Breast, 31265136), Immune_plus
Species: Homo sapiens
Database: ScType database
Tissue: Immune_plus

Expressed markers (37):
- PRDM1 (PR/SET domain 1)
- SEMA6A (semaphorin 6A)
- B3GNT2 (UDP-GlcNAc:betaGal beta-1,3-N-acetylglucosaminyltransferase 2)
- TMPRSS11D (transmembrane serine protease 11D)
- AKR1A1 (aldo-keto reductase family 1 member A1)
- IL3RA (interleukin 3 receptor subunit alpha)
- STOM (stomatin)
- TNS2 (tensin 2)
- CAMK1D (calcium/calmodulin dependent protein kinase ID)
- CRYBB2 (crystallin beta B2)
- GOLM1 (golgi membrane protein 1)
- RSPO3 (R-spondin 3)
- CHST15 (carbohydrate sulfotransferase 15)
- SULF2 (sulfatase 2)
- THSD1 (thrombospondin type 1 domain containing 1)
- SELP (selectin P)
- ISLR2 (immunoglobulin superfamily containing leucine rich repeat 2)
- JAG1 (jagged canonical Notch ligand 1)
- CPNE1 (copine 1)
- VCAM1 (vascular cell adhesion molecule 1)
- BCAM (basal cell adhesion molecule (Lutheran blood group))
- MET (MET proto-oncogene, receptor tyrosine kinase)
- NOTCH1 (notch receptor 1)
- SELE (selectin E)
- KLRF1 (killer cell lectin like receptor F1)
- FAM177A1 (family with sequence similarity 177 member A1)
- CD36 (CD36 molecule (CD36 blood group))
- C1GALT1C1 (C1GALT1 specific chaperone 1)
- TLL1 (tolloid like 1)
- PSD (pleckstrin and Sec7 domain containing)
- ALPI (alkaline phosphatase, intestinal)
- TPST2 (tyrosylprotein sulfotransferase 2)
- KIN (Kin17 DNA and RNA binding protein)
- CDH5 (cadherin 5)
- ENG (endoglin)
- DOCK9 (dedicator of cytokinesis 9)
- ADH1B (alcohol dehydrogenase 1B (class I), beta polypeptide)
